Compound: RPR-118071
Species: Homo sapiens
Database: Probes & Drugs

Targets (4):
- PROC (protein C, inactivator of coagulation factors Va and VIIIa): biochemical pActivity 5.16
- PLG (plasminogen): biochemical pActivity 5.33
- F10 (coagulation factor X): biochemical pActivity 6.64
- PRSS2 (serine protease 2): biochemical pActivity 5.54
